Organism: Danio rerio
Source: FishEnrichr library GO Biological Process 2018
Set type: genes annotated to a Gene Ontology biological process

Genes (50):
amer1, amer2, ankrd6a, ankrd6b, apc, apc2, axin1, ccr7, chico, dab2, dkk1a, dkk1b, dkk2, dkk3a, dkk3b, draxina, foxo3b, frzb, fzd5, gpc3, kctd15a, kctd15b, LOC101884738, lzts2a, nkd1,
nkd2a, notum1a, notum1b, notum2, nphp4, ptk7a, rspo3, sfrp1a, sfrp1b, sfrp2, sfrp5, szl, tcf7l1a, tle2b, tle2c, tle3a, tle3b, tle5, tmem88a, tmem88b, tpbg1b, wif1, wnt11, wnt8a, znrf3

Set: negative regulation of canonical Wnt signaling pathway (GO:0090090)
